Organism: Mus musculus
Source: miEAA, GO Annotations indirect mature

microRNAs (86):
- mmu-miR-467f
- mmu-miR-666-3p
- mmu-miR-687
- mmu-miR-669b-5p
- mmu-miR-433-3p
- mmu-miR-340-5p
- mmu-miR-3473c
- mmu-miR-98-5p
- mmu-miR-693-5p
- mmu-miR-466i-3p
- mmu-miR-1897-5p
- mmu-miR-129-1-3p
- mmu-miR-15a-5p
- mmu-let-7i-5p
- mmu-miR-17-5p
- mmu-miR-3059-5p
- mmu-miR-1961
- mmu-let-7c-5p
- mmu-miR-466k
- mmu-miR-188-5p
- mmu-miR-1199-5p
- mmu-miR-99b-5p
- mmu-miR-362-3p
- mmu-miR-804
- mmu-miR-466f-3p
- mmu-miR-27a-5p
- mmu-miR-669h-3p
- mmu-miR-3087-3p
- mmu-miR-466q
- mmu-miR-669k-3p
- mmu-miR-466l-5p
- mmu-miR-129-2-3p
- mmu-miR-10a-3p
- mmu-let-7d-5p
- mmu-miR-297a-5p
- mmu-miR-3089-5p
- mmu-miR-3085-3p
- mmu-miR-3064-5p
- mmu-miR-344e-3p
- mmu-miR-3473a
- mmu-miR-181a-5p
- mmu-let-7f-5p
- mmu-miR-669f-5p
- mmu-miR-301b-3p
- mmu-miR-470-5p
- mmu-miR-3073a-5p
- mmu-miR-686
- mmu-miR-329-3p
- mmu-miR-370-3p
- mmu-miR-190a-5p
- mmu-let-7e-5p
- mmu-miR-375-3p
- mmu-let-7b-5p
- mmu-miR-3057-5p
- mmu-miR-882
- mmu-let-7a-5p
- mmu-miR-124-3p
- mmu-miR-9-5p
- mmu-miR-466i-5p
- mmu-miR-344d-3p
- mmu-miR-34b-5p
- mmu-miR-1941-5p
- mmu-miR-758-3p
- mmu-miR-669l-5p
- mmu-miR-362-5p
- mmu-miR-369-3p
- mmu-miR-374b-5p
- mmu-let-7g-5p
- mmu-miR-324-3p
- mmu-miR-134-5p
- mmu-miR-466d-5p
- mmu-miR-19b-3p
- mmu-miR-425-5p
- mmu-miR-7b-5p
- mmu-miR-669c-3p
- mmu-miR-185-5p
- mmu-miR-669p-5p
- mmu-miR-149-5p
- mmu-miR-7a-5p
- mmu-miR-380-3p
- mmu-miR-541-5p
- mmu-miR-466n-5p
- mmu-miR-669a-5p
- mmu-miR-1195
- mmu-miR-410-3p
- mmu-miR-3065-5p

microRNA set: regulation of cell size (GO:0008361)
